digestive tract mesoderm development
Danio rerio, Gene Ontology annotations

The process whose specific outcome is the progression of the digestive tract mesoderm over time, from its formation to the mature structure. The digestive tract mesoderm is portion of the middle layer of the three primary germ layers of the embryo which will go on to form part of the digestive tract of the organism.

Identifier: GO:0007502
Parent terms: is a tissue development; is a animal gross anatomical part developmental process; part of mesoderm development; part of digestive tract development
Aspect: biological process
Evidence codes: IMP mutant phenotype

Genes annotated directly (1):
- prkci (protein kinase C, iota): acts upstream of or within, IMP PMID:14576439
